Organism: Rattus norvegicus
Source: Reactome, Enrichment Map gene sets
Note: members projected from human orthologs

Genes (4):
Uxs1, Slc35d1, Ugdh, Ugp2

Pathway: Formation of the active cofactor, UDP-glucuronate
Identifier: 10183787
